PGR human tf ARCHS4 coexpression
Homo sapiens, Enrichr library ARCHS4 TFs Coexp

Set type: genes whose expression correlates most with the named gene across public RNA-seq samples
Resource: http://amp.pharm.mssm.edu/archs4

Genes (299):
ABCA5, ABCC11, AC002400.1, AC104304.4, AC108938.5, ACOT6, ADAM15, ADAMTS9, ADCY4, AFF3, AKAIN1, ALDH1A2, ALDH3B2, ANKRD30A, ANXA9, AOPEP, AP000769.1, APPBP2, ARFGEF1, ARFGEF2, ARFGEF3, ARHGEF12, ARHGEF37, ARHGEF38, ARL1,
ATOSA, ATP8A2P1, BEND7, BMX, BNIPL, C1QTNF1, CACNB2, CANT1, CBX6, CCL14, CD46, CD99, CDC42BPA, CDC50B, CDH1, CDH5, CFC1, CFC1B, CHGB, CLEC14A, CLTC, CNOT12, CNTN4, COL8A1, CPE,
CPNE8, CSNK1A1, CTD-2336H13.1, CTNND1, CYP2T1P, CYSTM1, DEPP1, DGKH, DIPK2B, DLG5, DNAJC10, DNAJC12, DOCK1, DST, DSTN, ECE1, EFEMP1, ELAPOR1, ELL2, ENG, ENPP2, EPN3, ERBB3, ERMP1, ERO1B,
ESR1, FAM174B, FANCC, FAP, FAR2P2, FBLIM1, FDPSP4, FFAR1, FLNB, FREM1, FRS2, GALNT4, GASK1B, GATA3, GC, GCG, GCH1, GDF7, GLRA3, GLS, GOLGA4, GOLGB1, GPR119, GPX3, GREB1,
GRHL2, GSE1, GSTM3, GSTO2, GUCY1A2, HEPACAM2, HHIP, HID1, HMGCLL1, HSPG2, HTR1B, HUWE1, ICA1, IGF1R, IGSF1, IL6ST, IQANK1, IRS1, ITGAV, JUP, KCNA5, KCNK16, KCNK2, KCTD3, KMT2C,
KRT19, KRT8, LAMB1, LONP2, LPP, LRBA, LRP11, LRP2, LRRC32, LRRC37A14P, LURAP1L, LYVE1, MACF1, MAGI2, MBTPS1, MCAM, MCCC2, MCOLN3, MED13, MED13L, MIA2, MID2, MMP11, MMRN1, MMRN2,
MOB1B, MPC2, MPP7, MRTFB, MUC1, MYO5C, MYOF, NAA20, NBPF4, NBPF5P, NBPF7P, NEK10, NKX2-2, NOMO3, NPEPPS, NPR1, NT5DC3, NUS1P2, PAGE4, PAK2, PALLD, PALS2, PAM, PAMR1, PAPOLA,
PAPSS2, PARP9, PATJ, PCSK2, PDCD4, PDXDC2P, PEAR1, PEMT, PER2, PER3, PGCKA1, PI15, PIEZO1, PLCE1, PLCXD3, POTEI, POTEKP, PPP1R12B, PPP6R3, PRDX3P4, PRICKLE2, PRLR, PRXL2C, PTCH1, PTEN,
PTGER3, PXMP4, QPCT, RAB3B, RALGAPA1, RAPH1, REEP5, REV3L, RFX6, RHOJ, RIN2, RNASE4, RNF144B, ROBO4, RORB, RP11-278J20.2, RP11-317B17.4, RP11-385J1.3, RP11-438E8.2, SAR1B, SCG2, SCG3, SCG5, SCGB2A1, SCGN,
SCOCP1, SCUBE2, SDK1, SEC24D, SELENON, SEMA3C, SEMA3F, SERPINA6, SERTM2, SFRP4, SH3YL1, SLC25A24P1, SLC30A8, SLC38A4, SLC39A6, SLC41A2, SLC4A7, SLC5A3, SLC7A2, SLC7A8, SLC9A2, SLC9D1, SOX13, SPDEF, SPINT1,
SPTBN5, SPTSSB, SSR4, ST14, STARD13, STC2, STEAP2, SYNGR4, TBC1D9, TCN1, TDRD5, TEK, THBS1, THSD4, TM4SF4, TMED3, TMED4, TMEM132A, TMEM176B, TMEM184A, TMEM236, TMEM26, TMEM61, TMPRSS13, TOM1L1,
TPD52, TRIP11, TRPS1, TSPAN13, TTC39A, TTR, UCN3, USP34, VAV3, VPS13B, VPS13C, VPS41, VWF, VWFP1, WFS1, WWP1, XBP1, ZBTB20, ZBTB38, ZC3H11A, ZDHHC2, ZFX, ZNF552, ZNF704
